RNA polymerase I transcription regulator complex
Canis lupus familiaris, Gene Ontology annotations

A transcription factor complex that acts at a regulatory region of a gene transcribed by RNA polymerase I.

Identifier: GO:0000120
Parent terms: is a transcription regulator complex; is a nuclear protein-containing complex; part of nucleolus
Child terms with annotated genes: RNA polymerase transcription factor SL1 complex (5); RNA polymerase I core factor complex (1)
Aspect: cellular component
Evidence codes: IEA electronic annotation

Genes annotated directly (2):
- TAF1A (TATA-box binding protein associated factor, RNA polymerase I subunit A): part of, IEA
- TAF1B (TATA-box binding protein associated factor, RNA polymerase I subunit B): part of, IEA

Further genes annotated to more specific terms (3):
A0A8I3N9U0, A0A8I3S4R9, TBP
